Organism: Homo sapiens
Source: DSigDB
Evidence: kinase inhibitor profiling, Roche panel

Targets (1):
- CDK8 (cyclin dependent kinase 8): Ki 12.5893 nM

Compound: Kinome_3557
